# Anterior basal encephalocele

Organism: Homo sapiens
Source: Human Phenotype Ontology gene annotations

Genes with this phenotype in their diseases (1):
- ALX3 (ALX homeobox 3): frontorhiny (OMIM:136760)

Identifier: HP:0006992
Parent terms: is a Anterior encephalocele
